Gene list: egr2
Species: Homo sapiens
Database: Harmonizome dataset GeneRIF Biological Term Annotations
Description: early growth response 2. The protein encoded by this gene is a transcription factor with three tandem C2H2-type zinc fingers. Defects in this gene are associated with Charcot-Marie-Tooth disease type 1D (CMT1D), Charcot-Marie-Tooth disease type 4E (CMT4E), and with Dejerine-Sottas syndrome (DSS). Multiple transcript variants encoding two different isoforms have been found for this gene. [provided by RefSeq, Oct 2008] (NCBI Entrez Gene Database, 1959)
Set type: biological term
Association: gene-biological term associations from literature-supported statements describing functions of genes
Measurement: association by literature curation

Genes (16):
EGFR NAB2 NCMAP MIR20A TARDBP TGFB1 PMP22 FASLG EGR3 TP53 MIR150 EGR2 MECP2 SOX10 EGR4 EGR1
